primary ciliary dyskinesia 7
Homo sapiens, GenCC gene-disease validity submissions

Identifier: MONDO:0012748

Genes (2):
- DNAH1 (dynein axonemal heavy chain 1): moderate (autosomal recessive, PanelApp Australia) PMID:25927852 PMID:31765523
- DNAH11 (dynein axonemal heavy chain 11): definitive (autosomal recessive, ClinGen) PMID:8089181 PMID:9353118; strong (autosomal recessive, Labcorp Genetics (formerly Invitae)) PMID:18022865 PMID:20513915; definitive (autosomal recessive, Laboratory for Molecular Medicine); strong (autosomal recessive, PanelApp Australia) PMID:12142464 PMID:18022865
